# PMC9357817-6934744.f1.docx-3-AR AR

Organism: Homo sapiens
Source: Enrichr library Rummagene transcription factors
Set type: gene sets mined from supplementary tables of open-access papers
Resource: https://rummagene.com/

Genes (19):
RBBP7, GNB2, FCRLB, AP2S1, ISG15, SERTAD1, RAMP2, IMPDH2, GYPC, KLHL2, TAGLN, SLX9, IFI35, GADD45B, DDAH2, FASTK, EIF3D, FAM50A, BST2

Study: PMC9357817
